Organism: Homo sapiens
Source: Gene Ontology annotations
Aspect: molecular function
Evidence codes: EXP inferred from experiment; IBA biological aspect of ancestor; IDA direct assay; IEA electronic annotation; IMP mutant phenotype; ISS sequence or structural similarity

Genes annotated directly (3):
- TET1: enables, IDA PMID:19372391; IDA PMID:21496894; IMP PMID:21496894; IMP PMID:25284789; 2 more
- TET2: enables, IMP PMID:21057493; IMP PMID:23222540; IDA PMID:24315485; IMP PMID:32518946; 3 more
- TET3: enables, EXP PMID:31928709; IEA; ISS; IBA

GO term: DNA 5-methylcytosine dioxygenase activity
Catalysis of the reaction: 5-methylcytosine (5mC) in DNA + 2-oxoglutarate + O2 = 5-hydroxymethylcytosine (5hmC) in DNA + succinate + CO2. This reaction is the first step in the removal of cytosine methylated on position 5 in double-stranded DNA. This activity can iteratively oxidize 5hmC to 5-formylcytosine (5fC) and to 5-carboxylcytosine (5caC).
Identifier: GO:0070579
Parent terms: is a 2-oxoglutarate-dependent dioxygenase activity; is a catalytic activity, acting on DNA
